Regulator: Relb (Relb proto-oncogene, NFKB subunit)
Organism: Mus musculus
Source: RegNetwork

Targets (35):
Ahr, Aire, Bcl3, Ccl19, Ccl21a, Ccl21b, Ccl21c, Ccl21e, Ccl21f, Cd40, Cdkn1a, Chuk, Cxcl1, Cxcl12, Cxcl2, Daxx, Icam1, Ikbkb, Ikbkg, LOC100041504, LOC100041593, LOC100862177, Map3k14, Myb, Nanog,
Nfkb1, Nfkb2, Nfkbia, Nfkbib, Nfkbie, Plg, Relb, Ripk4, Tnf, Tnfsf13b
